Organism: Homo sapiens
Source: Enrichr library Cancer Cell Line Encyclopedia
Set type: genes highly expressed in a cancer cell line relative to other lines
Resource: https://portals.broadinstitute.org/ccle/home

Genes (170):
ADAMTS3, AHSP, ALDH1A2, ALKBH5, ANKRD1, APLP1, ARSI, ART5, ATP6V1G3, ATPAF2, BCKDK, BDKRB1, BGN, BMP6, CA5BP1, CACNA2D3, CAPN6, CCIN, CDKN2B, CDO1, CNN1, COL11A1, COL8A2, COMT, COPS3,
COX10, CRKL, CSDC2, CTF1, CTPS2, DACT3, DHRS7B, DKK2, DMD, DRG2, EIF1AX, ELAC2, EMX1, EPN2, FAM131B, FANCB, FGF18, FLCN, FLII, GABRA2, GID4, GPC4, HHAT, HIC2, HMGCLL1,
HS3ST3B1, IL11, ISLR, ITGA11, KCNJ12, KDR, KLHL22, LGALS14, LGI1, LIN28A, LINC00327, LLGL1, LOC100286925, LOC100506929, LOC100652994, LOC284576, LRRC4C, LRRC7, LRRN4, LRRTM4, LZTR1, MAGEA11, MAGEA8, MAP2K4, MAPK1,
MAPK7, MATN3, MBTPS2, MED15, MED9, MEIS3, MFAP4, MGC12916, MIEF2, MMP12, MMP24, MOSPD2, MS4A12, MXRA8, MYL7, MYOCD, MYRF, NATD1, NCOR1, NDNF, NKAIN4, NKAP, NOX4, NPPB, NRK,
NT5M, NYNRIN, ODAPH, OLFML1, PALM, PAX7, PDE6A, PDHA1, PEMT, PIGL, PPIL2, PPM1F, PRPSAP2, PTCHD1, PWWP3B, PYGM, RAMP2, RANBP1, RBBP7, REPS2, RGS7, RPL28, RPS6KA3, RSPO3, RTL10,
RTN4R, RUSF1, SBSPON, SCARF2, SDHAF2, SLC1A3, SLC5A10, SLC7A7, SMCR8, SMPX, SNAP29, SNHG29, STX4, SYAP1, SYTL5, TEK, THAP7, TLL1, TMEM11, TMEM130, TMEM190, TMEM37, TMEM88, TOM1L2, TOP3A,
TRMT2A, TSPAN2, TVP23C, TXNRD2, UBE2L3, ULK2, USP22, WNT4, WNT6, XIRP1, YDJC, ZDHHC8, ZNF18, ZNF286A, ZNF287, ZNF624, ZNF668, ZNF74, ZRSR2, ZSWIM7

Set: SNU182 LIVER
